GO term: galactosylceramidase activity
Species: Bos taurus
Database: Gene Ontology annotations
Description: Catalysis of the reaction: D-galactosyl-N-acylsphingosine + H2O = D-galactose + N-acylsphingosine.
Identifier: GO:0004336
Parent terms: is a glycosylceramidase activity
Aspect: molecular function
Evidence codes: IEA electronic annotation; ISS sequence or structural similarity

Genes annotated directly (1):
- GBA1 (glucosylceramidase beta 1): enables, IEA; ISS

Genes annotated directly: enables, IEA (4):
GALC, GBA2, GBA3, LCTL
